Phenotype: abnormal protein ubiquitination
Species: Schizosaccharomyces pombe
Database: PomBase single-locus phenotype annotations
Description: A cellular process phenotype in which the ubiquitination of one or more specific proteins, or of specific protein sites, is abnormal.
Identifier: FYPO:0006977
Synonyms: abnormal protein ubiquitylation
Parent terms: is a abnormal protein modification
Child terms with annotated genes: abnormal protein ubiquitination during vegetative growth (48); decreased protein ubiquitination (18)

Genes whose perturbation gives this phenotype (1):
- mes1 (protein Mes1): mes1-Dm (unknown, Not assayed or wild type, Western blot assay) PMID:18331722; mes1-Km (unknown, Not assayed or wild type, Western blot assay) PMID:18331722

Further genes annotated to more specific terms (48):
pub1, dnt1, pop1, cut2, cdt2, gad8, skp1, sid4, htb1, rpt2, ubc8, cdc17, php4, uba1, int6, hhp2, ppc89, dma1, rfc1, ddb1, tor2, apc15, ubc4, rhp6, rpn12,
ubr1, clr4, rrp2, cdc6, mot2, mei2, ubc11, rhp18, SPOM_SPAC12B10.01C, any1, mad3, sgf11, pxd1, tsc2, hhp1, slx8, hst4, pob3, apc14, pqr1, cut20, pcn1, tor1
